bis(5'-nucleosyl)-tetraphosphatase (asymmetrical) activity
Aspergillus nidulans FGSC A4, Gene Ontology annotations

Catalysis of the reaction: P(1),P(4)-bis(5'-nucleosyl)tetraphosphate + H2O = NTP + NMP. Acts on bis(5'-guanosyl)-, bis(5'-xanthosyl)-, bis(5'-adenosyl)- and bis(5'-uridyl)-tetraphosphate.

Identifier: GO:0004081
Parent terms: is a bis(5'-nucleosyl)-tetraphosphatase activity
Aspect: molecular function
Evidence codes: IBA biological aspect of ancestor

Genes annotated directly (1):
- ANIA_06189 (bis(5'-adenosyl)-triphosphatase): enables, IBA
